Term: thymocyte
Species: Mus musculus
Database: TISSUES (Jensen lab), knowledge channel; confidence from 1 to 5
Description: Lymphocyte within the thymus; term usually applied to an immature lymphocyte.
Identifier: BTO:0001372
Parent terms: is a pre-T-lymphocyte; part of thymus
Aspect: BrendaTissueOBO

Genes annotated directly: confidence 4, UniProtKB-RC (19):
- Alyref (Aly/REF export factor)
- Wdr12 (WD repeat domain 12)
- Plcg1 (phospholipase C, gamma 1)
- A3galt2 (alpha 1,3-galactosyltransferase 2)
- Ccr10 (C-C motif chemokine receptor 10)
- Txnrd2 (thioredoxin reductase 2)
- Themis (thymocyte selection associated)
- Tgtp2 (T cell specific GTPase 2)
- Tgtp1 (T cell specific GTPase 1)
- Gpr65 (G-protein coupled receptor 65)
- Gimap5 (GTPase, IMAP family member 5)
- Cd6 (CD6 antigen)
- Traip (TRAF-interacting protein)
- Grb2 (growth factor receptor bound protein 2)
- Hcls1 (hematopoietic cell specific Lyn substrate 1)
- Psmb8 (proteasome (prosome, macropain) subunit, beta type 8 (large multifunctional peptidase 7))
- Lat (linker for activation of T cells)
- Itk (IL2 inducible T cell kinase)
- Tespa1 (thymocyte expressed, positive selection associated 1)
